Organism: Saccharomyces cerevisiae S288C
Source: Saccharomyces Genome Database phenotype annotations

Genes whose perturbation gives this phenotype (1):
- MNN2 (alpha-1,2-mannosyltransferase MNN2): unspecified, classical genetics PMID:1441743

Phenotype: flocculation: absent (calcium dichloride)
Parent terms: is a flocculation: absent
